Organism: Homo sapiens
Source: MSigDB 2026.2.Hs, WikiPathways

Members (8):
- CS (citrate synthase)
- FH (fumarate hydratase)
- HSPE1 (heat shock protein family E (Hsp10) member 1)
- MDH2 (malate dehydrogenase 2)
- NMRK2 (nicotinamide riboside kinase 2)
- NONO (non-POU domain containing octamer binding)
- SLC19A2 (solute carrier family 19 member 2)
- TFE3 (transcription factor binding to IGHM enhancer 3)

Gene set: WP_LNCRNA_LIKE_NMRK2_IN_TRANSLOCATION_RENAL_CELL_CARCINOMA
LncRNA like NMRK2 in translocation renal cell carcinoma
Exact source: WP5519
